Set: PMC10130690-mmc3.xlsx-S4A Up PCa Vs benign-The Up-Regulated Genes In Primary Group Compared To Benign Group
Species: Homo sapiens
Database: Enrichr library Rummagene signatures
Study: PMC10130690
Set type: gene sets mined from supplementary tables of open-access papers
Resource: https://rummagene.com/

Labelled up (980):
ABCC4, ABHD11, ABHD2, ABT1, ACACA, ACAD8, ACER2, ACLY, ACP5, ACSL5, ACSM1, ACSS1, ACTA1, ACVR2B, ADAM15, ADAM7, ADAMTSL1, ADGRG2, ADM2, ADPRHL1, ADRB1, ADTRP, AGR2, AGTR1, AHCY,
AIF1L, AIFM1, AK5, AKR1A1, ALB, ALCAM, ALDH3B2, ALG8, ALKBH2, ALOX15B, AMACR, ANK3, ANLN, ANPEP, AP1M2, AP1S3, APH1A, APLN, APMAP, APOC1, ARFGEF3, ARFIP2, ARHGAP28, ARHGAP32, ARHGAP39,
ARHGDIG, ARHGEF16, ARHGEF26, ARMC3, ASF1B, ASIC2, ASPM, ASRGL1, ASS1, ATAD2, ATP2C1, ATP5MC2, ATP6V0B, ATP6V0E2, ATP7B, ATP8A1, ATP8A2, AURKA, AZIN1, B3GALT6, B3GAT1, B3GNT6, BAIAP2, BAIAP2L1, BAMBI,
BANK1, BARX2, BBS4, BCAT2, BCHE, BDH1, BEND3, BEND4, BHLHA15, BICD1, BIK, BIRC5, BMPR1B, BNIP3, BOP1, BRCA1, BRI3, BRI3BP, BSPRY, BUB1, BUB1B, BYSL, BZW2, C4A, C4B,
C4B_2, CA13, CABP4, CADM1, CALR, CAMK2B, CAMK2N1, CAMKK2, CAMSAP3, CANT1, CBS, CBX2, CBX4, CBX8, CCDC110, CCDC160, CCDC78, CCDC85C, CCDC86, CCNB1, CCNB2, CCNB3, CCNG2, CCSER1, CCT3,
CDC20, CDC25A, CDC25C, CDCA2, CDCA3, CDCA5, CDCA8, CDK1, CDK19, CDK2AP2, CDK5R1, CDKN2C, CDKN3, CDON, CDR2L, CDS1, CECR2, CENPA, CENPF, CENPI, CENPN, CENPU, CERS1, CERS4, CFAP61,
CGN, CGREF1, CHGA, CHI3L1, CHMP4C, CHRNA5, CISD3, CLBA1, CLDN15, CLDN3, CLDN4, CLDN7, CLDN8, CLGN, CLPB, CMTM4, CNDP2, CNKSR2, CNKSR3, COA7, COASY, COL10A1, COL11A1, COL12A1, COL22A1,
COL28A1, COL9A2, COLEC12, COMP, COQ8A, CORO1B, CORO2A, COX5A, CPNE4, CPNE7, CPSF1, CRACR2B, CREB3L1, CREB3L4, CRISP2, CRISP3, CRISPLD1, CSTF2, CTHRC1, CTNND2, CXADR, CXCL14, CYB561, CYB5A, CYBC1,
CYC1, CYP1B1, CYP2J2, CYP4F3, DAPK1, DARS2, DBF4, DCAF13, DCSTAMP, DCXR, DDAH1, DDC, DDT, DDTL, DEPDC1, DEPDC1B, DEPTOR, DEUP1, DGAT1, DHCR24, DHCR7, DHRS7, DHTKD1, DIO1, DIRAS2,
DKK2, DLGAP5, DLX1, DMRTA1, DNAH5, DNAH8, DNASE2B, DNPH1, DOP1B, DSC2, DSCC1, DSP, DUS1L, DYTN, E2F5, ECHS1, ECI1, ECT2, EDARADD, EDEM3, EEF1A2, EEF1D, EEF1G, EGF, EHF,
EIF2AK1, EIF3C, EIF3CL, EIF3H, EIF5A, EIF5AL1, ELAVL2, ELF5, ELFN2, ELL3, ELMO3, ELOVL2, ELOVL5, ELOVL7, ENDOD1, ENO1, ENPP3, ENTPD5, ENTREP1, EPB41L4B, EPCAM, EPHA10, EPHA6, EPPK1, ERBB3,
ERBB4, ERGIC1, ERN1, ESRP1, ESRP2, EXO1, EXOSC4, EXTL2, EZH2, F5, FABP5, FABP5P3, FAM117B, FAM135B, FAM174B, FAM221A, FAM222A, FAM227A, FAM3B, FANCE, FARSA, FASN, FBP1, FBXO46, FGFR3,
FHIT, FKBP4, FLAD1, FMO5, FNBP1L, FOLH1, FOLH1B, FOXA1, FOXD1, FOXRED2, FRAT2, FRMPD2, FRMPD2B, FRMPD3, FUT9, FYB2, FZD8, GABRB3, GABRG3, GAL, GALE, GALNT3, GALNT7, GCDH, GCN1,
GCNT1, GDF15, GDPD1, GFUS, GGCT, GJB1, GLMP, GLRX2, GLYATL3, GMDS, GNAI1, GNB2, GNL3, GNMT, GNPNAT1, GOLM1, GPAA1, GPNMB, GPR158, GPR160, GPRIN2, GPT2, GRAMD1C, GRB14, GREM1,
GRHL2, GRIN3A, GRINA, GRPR, GSTZ1, GTSE1, H1-5, H2AC25, H2AC4, H2AC7, H2AC8, H2AJ, H2BC13, H2BC26, H3C13, H3C14, H3C15, H3C2, HACD2, HAGHL, HCAR1, HEPACAM2, HEY2, HID1, HJURP,
HK2, HM13, HMG20B, HMGA1, HMMR, HNF4G, HNRNPF, HOXA9, HOXB13, HOXC4, HOXC6, HPGD, HPN, HS3ST1, HS3ST2, HSD17B10, HSPD1, ICA1, IFI30, IGFBP2, IGSF21, IGSF9, IL20RA, ILDR1, IMPA1,
IMPDH2, INHBA, INPP5J, INTS5, IQGAP3, IRX2, ITGBL1, KCNJ11, KCNJ2, KCNMB2, KCNN2, KIF11, KIF14, KIF15, KIF18B, KIF20A, KIFC1, KIFC2, KLF15, KLHDC9, KLHL1, KLK1, KLK11, KLK12, KLK15,
KLK4, KNL1, KNSTRN, KPNA2, KRT18, KRT8, LACTB2, LAD1, LAMP5, LAMTOR2, LBH, LCLAT1, LGI1, LIG3, LIPH, LMNB1, LPL, LRATD1, LRATD2, LRBA, LRRC14, LRRC8E, LRRC9, LSM4, LUZP2,
LYPLA1, MAB21L3, MACIR, MAD2L2, MAGI3, MAK, MAL2, MANEAL, MANF, MAOA, MAP2K6, MAPK15, MAPK4, MARCKSL1, MARS2, MARVELD2, MB, MBOAT2, MBP, MCCC2, MCM10, MCM2, MCMDC2, MCRIP2, MDH2,
MELK, MESP1, METTL26, MEX3A, MFAP5, MIA, MICAL2, MIF, MINAR1, MIPEP, MISP, MKI67, MLEC, MLPH, MMP11, MMP9, MNX1, MON1B, MPC2, MPST, MROH1, MRPL12, MRPL13, MRPL15, MRPL24,
MRPS33, MSI1, MTARC1, MTERF3, MTFR1, MUC13, MUC15, MYB, MYBL2, MYBPC1, MYDGF, MYH2, MYL2, MYO6, MZB1, NAALADL2, NADK, NALF2, NANS, NAPRT, NCAPH, NCEH1, NDUFB9, NDUFV2, NECTIN3,
NECTIN4, NEDD4L, NETO2, NHERF1, NHSL1, NHSL3, NIPA1, NKAIN1, NKX3-1, NLE1, NME1-NME2, NME2, NME2P1, NOX4, NPY, NRXN3, NSMCE1, NTAQ1, NTNG2, NUAK2, NUDT19, NUSAP1, NWD1, OCLN, ODC1,
ONECUT2, OPRK1, OR51E1, OR51E2, OTOGL, OTX1, OVOL1, PABPC1, PABPC1L, PABPC3, PAFAH1B3, PAICS, PAIP2B, PAQR4, PARD6B, PARP10, PATE2, PCBD1, PCBP3, PCDH20, PCSK6, PCYT2, PDE1A, PDE3A, PDE7A,
PDIA2, PDIA4, PDLIM5, PDZK1IP1, PEX10, PGAM5, PGM2L1, PGM3, PHETA1, PHF8, PHGR1, PIGM, PIMREG, PKIA, PKMYT1, PKP3, PLA2G2A, PLCH1, PLEKHB1, PLEKHH1, PLEKHS1, PLIN5, PLK1, PLP1, PLS1,
PMEPA1, POC1A, PODXL2, POLD2, POLQ, POLR1F, POPDC3, POU5F1, POU5F1B, PPAT, PPFIA2, PPFIA3, PPIA, PPM1H, PPP1R14B, PPP1R16A, PPP1R9A, PPP3CA, PRDX4, PREP, PRMT6, PRR16, PRSS8, PSAT1, PSCA,
PSD4, PTDSS1, PTGFR, PTK6, PTP4A3, PTPRJ, PTPRN2, PTPRT, PTTG1, PTTG2, PTTG3P, PUF60, PUS3, PUS7, PWWP2B, PYCR1, PYCR3, RAB17, RAB25, RAB3B, RAB3D, RABEP2, RABIF, RAC3, RACGAP1,
RACK1, RALBP1, RALGAPA2, RANBP2, RAP1GAP, RASSF6, REEP6, RELN, REPIN1, REPS2, RET, REXO2, RGL2, RGS10, RHOU, RHPN1, RHPN2, RHPN2P1, RIMKLA, RIPK2, RITA1, RMI1, RNF157, RNF41, RNF43,
RNFT2, RORC, RPL12, RPL13A, RPL14, RPL15, RPL18, RPL18A, RPL22L1, RPL27A, RPL28, RPL29, RPL30, RPL35A, RPL36, RPL36A, RPL37A, RPL37AP8, RPL39, RPL7, RPL7A, RPL8, RPLP0, RPLP0P6, RPLP1,
RPLP2, RPP25L, RPS10, RPS12, RPS14, RPS15, RPS18, RPS19, RPS2, RPS21, RPS26, RPS26P11, RPS27, RPS28, RPS3, RPS4X, RPS5, RPS6, RPS6KA6, RPS8, RPSA, RPSA2, RRM2, RRS1, RTKN2,
RTN1, RUSC1, SACK1G, SACK1H, SAMD13, SAMD5, SAPCD2, SARDH, SBK1, SCD, SCIN, SCRIB, SDHAF3, SDK1, SEC11C, SEC23B, SEC61G, SEL1L, SEMA3C, SERINC2, SERP1, SERPINI1, SESN3, SFRP4, SFTPA1,
SFTPA2, SFXN2, SFXN4, SGMS1, SGO1, SGO2, SH3RF1, SHISA2, SHISA6, SHMT2, SHROOM3, SI, SIM2, SIRAL2, SIX4, SKA3, SLC10A5, SLC16A1, SLC16A10, SLC17A5, SLC19A1, SLC1A2, SLC22A10, SLC22A23, SLC22A25,
SLC22A9, SLC25A10, SLC25A33, SLC25A39, SLC25A5, SLC26A2, SLC26A3, SLC27A4, SLC29A2, SLC2A1, SLC2A12, SLC33A2, SLC35A3, SLC35D4, SLC35F1, SLC36A1, SLC38A11, SLC39A6, SLC43A1, SLC44A4, SLC44A5, SLC46A1, SLC4A4, SLC51A, SLC52A1,
SLC52A2, SLC6A11, SLC6A14, SLC6A8, SLC7A1, SLC7A11, SLC9A2, SLCO1A2, SLITRK5, SMCO4, SMIM22, SMPDL3B, SMS, SMUG1, SNX16, SNX22, SORD, SOWAHB, SPAG6, SPDEF, SPINK1, SPINT1, SPINT2, SPOCK1, SPON2,
SPP1, SPRING1, SPTBN2, SQLE, SRD5A1, SRD5A3, SRM, SRPRB, SSR2, SSTR1, ST14, ST6GALNAC5, STAP2, STARD3NL, STIL, STK39, STMN1, STXBP2, STYK1, SV2C, SYBU, SYNE4, SYNGR2, TACC3, TACSTD2,
TBC1D16, TBC1D30, TBL1X, TBL1Y, TBX10, TC2N, TDRD1, TDRKH, TESMIN, TET3, TFAP4, TFF3, TFPI2, THBS2, THBS4, THEM6, TIMELESS, TIMM8A, TJP3, TK1, TM7SF2, TMED3, TMEM121B, TMEM132A, TMEM150C,
TMEM178B, TMEM184A, TMEM192, TMEM250, TMEM45B, TMEM97, TMPRSS11E, TMPRSS2, TMSB15A, TMTC2, TMTC4, TNFSF10, TNK2, TOP1MT, TOP2A, TOX3, TP53I11, TP53INP1, TPD52, TPRN, TPX2, TRAF7, TRAPPC9, TRIB1, TRIB3,
TRIM36, TRIM68, TRIQK, TROAP, TRPM4, TRPM8, TRPV6, TSPAN1, TSPAN13, TSPAN8, TTK, TTLL12, TTN, TUBB2A, TUBB4B, TUFT1, TUT7, TWIST1, TXN, TXNDC5, TYW2, UAP1, UBE2T, UCK2, UCP3,
UGDH, UGT2B10, UGT2B11, UGT2B15, UGT2B17, UGT2B28, UGT2B4, UGT2B7, UNC13B, UNC5A, UQCRH, UQCRHL, UQCRQ, USP43, UTS2B, VAMP8, VIPR1, VPS13B, VPS28, VPS37C, VSTM2L, WNT11, WNT5A, WNT7B, WSB2,
WWP1, XBP1, XPO6, XTBD1, XYLB, YDJC, YIPF1, YPEL1, YRDC, ZBTB10, ZBTB18, ZBTB42, ZBTB7B, ZC3H3, ZCCHC2, ZDHHC11, ZDHHC11B, ZFAND1, ZFP41, ZFTRAF1, ZNF239, ZNF322, ZNF623, ZNF696, ZNF697,
ZNF7, ZNF707, ZP3, ZWINT, ZYG11A
